# ZNF746 (zinc finger protein 746)

Organism: Homo sapiens
Source: GTRD 20.06
Method: at least one ChIP-seq meta-cluster of the factor in the promoter, -1000 to +100 bp from the transcription start site

Bound genes (88):
CMTM8 ENSG00000232412 HOXD13 ENSG00000276609 ENSG00000266473 PKM SMAD3 HNRNPU DKFZP434A062 IRF2 HOXC9 CT66 MEX3A SMAD6 KIRREL1 ENSG00000233058 BRD2 MKRN1 FAM234A ALDOA SLC29A2 HOXA13 ERF ATP2A2 HIVEP2
E2F3 MIR4733HG STAG2 LOC124900193 RABGAP1L PTP4A2 PABIR2 ENSG00000243766 GPSM1 ENSG00000253669 PLEKHG3 MIR4733 YWHAZ ENSG00000259347 ENSG00000224277 ITGB3 PABIR3 TLK1 ZNF710 PITX1 TMOD1 HOXC6 ENSG00000259753 RAVER2 SERTAD2
ENSG00000258655 AUTS2 XIAP SP3 TRAF3IP2-AS1 NR1D2 LMO4 AC008406.3 REV3L ARHGEF11 ARHGAP5 MAP7D1 AP001363.2 PVALB TSC22D3 HOXB9 CREBBP GATA6 DENND4B SNX33 RABGAP1L-DT JDP2 SP1 ENSG00000259319 JUND
ATF3 ATP13A3 AHNAK LHFPL2 DLEU2 SOCS2-AS1 IRF2-DT SLC43A1 SOCS2 B4GALNT3 AC097639.1 AC093512.1 AC005920.1
